Phenotype: abnormal respiratory mucosa goblet cell morphology
Species: Mus musculus
Database: Mouse Genome Informatics, Mammalian Phenotype annotations of single-gene genotypes
Description: any structural anomaly of the cells of the respiratory epithelial lining that produce and secrete mucins
Identifier: MP:0002281
Parent terms: is a abnormal respiratory mucosa morphology
Child terms with annotated genes: increased respiratory mucosa goblet cell number (6); decreased respiratory mucosa goblet cell number (4)

Genes whose perturbation gives this phenotype (10):
- 9030622O22Rik (RIKEN cDNA 9030622O22 gene): 9030622O22Rik<em1Eem>/9030622O22Rik<em1Eem> PMID:30923168
- C3ar1 (complement component 3a receptor 1): C3ar1<tm1Raw>/C3ar1<tm1Raw> PMID:12421977
- Cd163 (CD163 antigen): Cd163<tm1(KOMP)Vlcg>/Cd163<tm1(KOMP)Vlcg> PMID:26376364
- Cish (cytokine inducible SH2-containing protein): Cish<tm1.2Cdon>/Cish<tm1.2Cdon> PMID:23727894
- Clca1 (chloride channel accessory 1): Clca1<tm1.1Lex>/Clca1<tm1.1Lex> PMID:16645179
- Cxcr2 (C-X-C motif chemokine receptor 2): Cxcr2<tm1Mwm>/Cxcr2<tm1Mwm> PMID:12626595
- Foxa2 (forkhead box A2): Foxa2<tm1.1Khk>/Foxa2<+> PMID:30923168
- Foxp3 (forkhead box P3): Foxp3<tm1Tch>/Y PMID:16275384
- Hoxa5 (homeobox A5): Hoxa5<tm1Rob>/Hoxa5<tm1Rob> PMID:17003488
- Tacr1 (tachykinin receptor 1): Tacr1<tm1Sph>/Tacr1<tm1Sph> PMID:15208590

Further genes annotated to more specific terms (9):
Cftr, Fpr2, Gmnc, Il33, Il4ra, Lpo, Relb, Serpinb3a, Spdef
